Set: GOBP_DEFINITIVE_HEMOPOIESIS
Species: Homo sapiens
Database: MSigDB 2026.2.Hs, GO biological process
Description: definitive hemopoiesis
Exact source: GO:0060216

Members (10):
CDK5RAP3, GATA1, HIPK1, KMT2A, LYL1, MFAP5, TEK, TGFBR3, ZFP36L2, ZFPM1
